Organism: Canis lupus familiaris
Source: Gene Ontology annotations
Aspect: biological process
Evidence codes: IBA biological aspect of ancestor; IEA electronic annotation

Genes annotated directly (3):
- MED16 (mediator complex subunit 16): involved in, IBA; IEA
- MED18 (mediator complex subunit 18): involved in, IBA
- PAXIP1 (PAX interacting protein 1): involved in, IBA; IEA

Genes annotated directly: involved in, IEA (24):
DHX36 GTF2A1 HNF1A KAT8 LOC610407 MED1 MED14 MED17 MED24 MED30 NFKBIA SRF SUB1 TAF10 TAF11 TAF3 TAF4 TAF4B TAF5 TAF6 TAF7 TAF8 TBP ZNHIT1

Further genes annotated to more specific terms (1):
- LOC119877792 (26S proteasome regulatory subunit 10B)

GO term: positive regulation of transcription initiation by RNA polymerase II
Any process that increases the rate, frequency or extent of a process involved in starting transcription from an RNA polymerase II promoter.
Identifier: GO:0060261
Synonyms: positive regulation of transcription initiation from RNA polymerase II promoter
Parent terms: is a positive regulation of transcription by RNA polymerase II; is a regulation of transcription initiation by RNA polymerase II; is a positive regulation of DNA-templated transcription initiation
Regulates: positively regulates transcription initiation at RNA polymerase II promoter
Child terms with annotated genes: positive regulation of RNA polymerase II transcription preinitiation complex assembly (3)
